Organism: Homo sapiens
Source: Harmonizome dataset GeneRIF Biological Term Annotations
Set type: biological term
Association: gene-biological term associations from literature-supported statements describing functions of genes
Measurement: association by literature curation

Genes (7):
- FBXO25 (F-box protein 25)
- FOLR1 (folate receptor alpha)
- MYC (MYC proto-oncogene, bHLH transcription factor)
- FUBP1 (far upstream element binding protein 1)
- FBP1 (fructose-bisphosphatase 1)
- FUSE (polykaryocytosis promoter)
- PUF60 (poly(U) binding splicing factor 60)

Gene set: fbp
